# triose-phosphate isomerase activity

Organism: Schizosaccharomyces pombe
Source: Gene Ontology annotations
Aspect: molecular function
Evidence codes: IBA biological aspect of ancestor; IEA electronic annotation; IGI genetic interaction

Catalysis of the reaction: D-glyceraldehyde 3-phosphate = dihydroxyacetone phosphate.

Genes annotated directly (1):
- tpi1 (triose-phosphate isomerase Tpi1): enables, IGI with SGD:S000002457 PMID:3912263; IEA; IBA

Identifier: GO:0004807
Parent terms: is a intramolecular oxidoreductase activity, interconverting aldoses and ketoses
